Organism: Homo sapiens
Source: Harmonizome dataset GeneRIF Biological Term Annotations
Set type: biological term
Association: gene-biological term associations from literature-supported statements describing functions of genes
Measurement: association by literature curation

Genes (36):
- ABCA4 (ATP binding cassette subfamily A member 4)
- APOE (apolipoprotein E)
- ARMS2 (age-related maculopathy susceptibility 2)
- C3 (complement C3)
- CFH (complement factor H)
- CRB1 (crumbs cell polarity complex component 1)
- CST3 (cystatin C)
- CX3CR1 (C-X3-C motif chemokine receptor 1)
- CYP46A1 (cytochrome P450 family 46 subfamily A member 1)
- ELOVL4 (ELOVL fatty acid elongase 4)
- FZD4 (frizzled class receptor 4)
- GAS6 (growth arrest specific 6)
- GPX3 (glutathione peroxidase 3)
- GSTM1 (glutathione S-transferase mu 1)
- GSTP1 (glutathione S-transferase pi 1)
- GSTT1 (glutathione S-transferase theta 1)
- GSTZ1 (glutathione S-transferase zeta 1)
- HP (haptoglobin)
- HTRA1 (HtrA serine peptidase 1)
- IFNG (interferon gamma)
- IL1B (interleukin 1 beta)
- KIF11 (kinesin family member 11)
- LOXL1 (lysyl oxidase like 1)
- LRP5 (LDL receptor related protein 5)
- NDP (norrin cystine knot growth factor NDP)
- NPY (neuropeptide Y)
- PRDX3 (peroxiredoxin 3)
- PROK1 (prokineticin 1)
- RB1 (RB transcriptional corepressor 1)
- SERPINF1 (serpin family F member 1)
- SERPING1 (serpin family G member 1)
- SOD2 (superoxide dismutase 2)
- TERT (telomerase reverse transcriptase)
- TSPAN12 (tetraspanin 12)
- VEGFA (vascular endothelial growth factor A)
- ZNF408 (zinc finger protein 408)

Set: exudative
